microRNA set: GAGGAAC
Species: Homo sapiens
Database: miEAA, miRBase Seed family mature

microRNAs (1):
- hsa-miR-3928-3p
